Organism: Homo sapiens
Source: Enrichr library Virus-Host PPI P-HIPSTer 2020
Set type: human proteins that interact, or are predicted to interact, with a virus or viral protein
Resource: http://phipster.org/

Genes (9):
- STAT3 (signal transducer and activator of transcription 3)
- ATM (ATM serine/threonine kinase)
- NPM1 (nucleophosmin 1)
- GRB2 (growth factor receptor bound protein 2)
- BRCA1 (BRCA1 DNA repair associated)
- SRC (SRC proto-oncogene, non-receptor tyrosine kinase)
- FN1 (fibronectin 1)
- STAT1 (signal transducer and activator of transcription 1)
- ELAVL1 (ELAV like RNA binding protein 1)

Gene list: Human parechovirus 1 VP3
